EWSAT1 (Homo sapiens): relations recorded in MSigDB transcription factor motif sets

EWSAT1 has its expression controlled by AR; ESR1; ESRRA; MECOM.